negative regulation of cell division (GO:0051782)
Mus musculus, miEAA, GO Annotations indirect mature

microRNAs (28):
- mmu-miR-686
- mmu-let-7c-5p
- mmu-miR-3089-5p
- mmu-miR-301b-3p
- mmu-miR-370-3p
- mmu-miR-337-3p
- mmu-miR-470-5p
- mmu-miR-17-3p
- mmu-miR-186-5p
- mmu-miR-3059-5p
- mmu-miR-1930-5p
- mmu-miR-190a-5p
- mmu-miR-451a
- mmu-miR-1195
- mmu-miR-448-5p
- mmu-miR-1950
- mmu-miR-19b-3p
- mmu-miR-149-5p
- mmu-miR-449a-5p
- mmu-miR-15a-5p
- mmu-miR-181a-5p
- mmu-miR-691
- mmu-miR-709
- mmu-miR-324-3p
- mmu-miR-425-5p
- mmu-miR-9-5p
- mmu-miR-122-5p
- mmu-miR-758-3p
